Casein kinase 1 (CK1)
Therapeutic Target Database, preclinical target



Drugs by highest clinical status
Preclinical: LH846; CKI-7
